Organism: Homo sapiens
Source: Rat Genome Database disease ontology annotations
Evidence codes: IAGP association of genotype and phenotype

Genes annotated directly (1):
- NUP88 (nucleoporin 88): IAGP from ClinVar; IAGP from OMIM; IAGP from ClinVar PMID:25741868

Disease: fetal akinesia deformation sequence syndrome 4
A fetal akinesia deformation sequence that has material basis in homozygous or compound heterozygous mutation in the NUP88 gene on chromosome 17p13.2.
Identifier: DOID:0111379
Synonyms: FADS4; fetal akinesia deformation sequence 4; NUP88-RELATED CONDITION
Parent terms: is a autosomal recessive disease; is a fetal akinesia deformation sequence syndrome
